Ethanol metabolism resulting in production of ROS by CYP2E1
Mus musculus, miEAA, miRPathDB WikiPathways mature

microRNAs (1):
- mmu-miR-143-3p
